Organism: Homo sapiens
Source: GTRD 20.06 (part 6 of 8)
Method: at least one ChIP-seq meta-cluster of the factor in the promoter, -1000 to +100 bp from the transcription start site

Bound genes, continued:
AC024267.6, RMI2, ENSG00000236711, SRPRA, NCOR1, CWC22, GRHL2-DT, LHX6, BATF2, CLMB, HMGN2, FAM3C, YPEL4, ARL17B, FTCDNL1, CYP2U1-AS1, PGAM1P5, RNF130, ENSG00000257830, ENSG00000236285, CYS1, WDR24, ATP2C2, WAS, AC097641.2,
SWAP70, FSCN2, MOGAT1, RIMS3, MIR4646, BRSK1, BLTP3B-DT, NTPCR, ENSG00000124224, DNAJC30, NAB2, USP31, CACNA1H, HAUS2, AC099541.1, NFU1, SV2C, USP6NL, AC087623.3, ENSG00000229143, MBLAC2, NR2F2, FIGN, AC100791.1, CRB2,
CALM2, BET1, CYP2J2, PIGO, NBR1, LOC347097, OSR2, AC020765.2, NHS, ZNF286B, LGR4-AS1, ENSG00000253391, CLCN3, ATG2A, AC074011.1, SLC52A1, ABCB4, SCNN1D, KCTD6, AC016773.1, SCAND3, ASPG, ADCK1, COA5, PRSS23,
DUSP3, SECTM1, AC116036.2, ENSG00000236107, ACTG1P16, ENSG00000248127, LINC01270, CTNND1, SREK1, STC2, FLJ33534, HTR2A, LOC105370061, ORMDL2, ENSG00000228848, DSG3, RNU6-535P, GK5, ENSG00000267432, STAT2, STAT3, GRAMD4, ABCB9, GNAS, ZNF518B,
ENSG00000260148, SEL1L2, NUFIP1, OFD1, P3H3, RFX2, GK, PPM1L, CYP3A52P, ACOT13, DLX4, MMP11, ENSG00000267360, ENSG00000144455, SNCAIP-AS3, CCDC174, AC098484.2, MIR3154, CATIP, ENSG00000225302, GIT2, THOC1, B4GALT1, AL020996.3, REPS1,
UNC93B1, TBL1X, LOC102723834, LINC01322, XAB2, TCAM1P, AL390816.2, AC128707.1, LAT2, ENTPD2, MON1B, MUCL3, CCDC171, AP003306.1, ENSG00000259088, GRM4, NFYA, AC103876.1, AC024451.4, ENSG00000229792, PEX11A, FBRSL1, BRCA1, COIL, RALA,
KAZALD1-DT, MIR196A2, ITGA9-AS1, CFAP96, REG4, PIWIL1, ZDHHC7, MPPED2, TRPC2, ENSG00000250968, PLIN4, ZCCHC8, CLPB, PHC1, VPS26A, KREMEN1, UPF3A, LINC01558, ZFAND2A-DT, LOC100130612, MIR505, FIRRE, MIR155HG, DSP-AS1, RBM3,
AC025287.2, DTD2, SUMF2, GMPS, THSD4, ASB7, ENSG00000259068, ENSG00000249743, ENSG00000224579, AP001453.1, DTL, LOC105369167, RPH3A, ENSG00000258982, VOPP1, DNAJC6, MMS22L, DUOXA2, RCC2, PRKACA, UGGT1, PDK2, ECD, MGAT1, WSB1,
AC073896.3, CAMSAP2, LINC00355, APOBEC1, IFT57, ARHGAP21, MKRN1, MTF1, ARFGEF2, AC004801.6, IGFBP7-AS1, MIR193BHG, PDE8A, DALRD3, ENSG00000156273, IFT70A, RAP1GAP2, CTBS, RPS15A, RSL1D1, HAUS3, RPL21P33, AC093904.1, AC107373.2, YPEL5P2,
PDE6B, FNDC4, ZWILCH, UBE2L3, ARPC5, ZNF544, NRG4, LINC03057, ANKRD55, AC026124.2, C8orf82, FRA10AC1, FOXP2, ANKRD31, CDH15, AC112503.1, CMPK2, RAB33A, UROS, RERGL, RNF216P1, LINC01116, AL590440.1, SENP8, MBIP,
ENSG00000250247, CHRNA1, NAT8, AL024497.1, YAP1-DT, GHR, PLCH1, MIR3180-5, Z97653.1, ENSG00000231170, ENSG00000233098, GTSE1-DT, RN7SL363P, SLC25A46, FLYWCH1, HK1, BTG2, AL356859.1, PCNP, COG7, LINC01978, LOC100129589, ATP5PB, ENSG00000227946, FKBP7,
PSMB8, TSLIG2, SOX9, ZC3H7A, GPATCH2, AC009097.4, ENSG00000238221, TRIM5, AP001062.1, DYNLT2, ZBTB32, ENSG00000277876, HERC6, AL050403.2, MIR3975, MIR4733, IKBKB-DT, XRCC1, AC015712.1, SMARCC2, CHAD, SNF8, AKAP2, ENSG00000250115, ZDHHC20,
ENSG00000226856, CCNL1, PSME1, STAU1, CYP1A1, LGALS1, HMGN5, LRRC14, ENSG00000225760, LINC00278, AC110792.2, DCAKD, LEFTY1, PLPP3, SLTM, ATP12A, FGF13, CDYL-AS1, C3orf80, AL445645.1, TIPE2, OSBPL10, BABAM1, CHMP6, ENSG00000231304,
LOC124902723, LOC124900883, SPDYA, ADRM1, AKAP5, LTB4R, ENSG00000234350, GATAD2A, SGCB, NOL11, TSGA10, ENSG00000251604, ALG2, CCDC138, TMEM11, ZDHHC5, ZNF711, MRPS21, MARCHF9, RPL37P6, BSG, TPD52L1, SLC15A2, RNU6-1105P, POP7,
ENSG00000258796, RNF41, B4GALT4, RHOU, FAM24B, FAHD1, CD36, ALDH18A1, EXOSC10, VCF1, HDAC11, HNRNPH3, FBXL19, NANOS3, AHCY, RASGRP2, MGRN1, ENSG00000246323, AC006538.3, SVIL-AS1, HIRA, EXOSC1, C14orf132, ENSG00000224758, ENSG00000279029,
PARP11, MIR4672, CSK, ADGRG3, OR10A2, SDHAF3, RAB3A, VPS37B, ENSG00000229862, VPS8, FKBP3, MIR141, PHLPP1, NSMAF, SHMT2, ACHE, ENSG00000269646, CLEC10A, ATOSB, ITGA4, NDC80, ENSG00000232546, CPB2-AS1, MIR3188, DNAJC1,
AC005009.1, PRKX, CFAP58, TFEC, ENSG00000272162, LAMTOR5-AS1, SS18L2, EEF1A1P45, TINF2, MYL6B-AS1, GNMT, LINC02321, PIMREG, NOP14, OTUD7A, RAD51AP2, FGD6, MAN1C1, LPAR6, COPS2, MIR194-1, RPL21P117, SPRTN, PTPRN, NMRAL1,
CEP170, FMO5, BST2, LOC124904642, INPP5K, LINC02980, AL691403.2, AKAP9, IL18R1, ENSG00000228065, LINC01695, CEBPB, ENSG00000235020, ZMAT3, ENSG00000225642, CSF3R, CWF19L2, PRKCZ, ENSG00000279446, LGMN, ENSG00000253549, RRN3P1, SLC32A1, IKZF4, DNMT3L,
CENPO, CCDC146, DEPDC7, LINC01630, MTND5P11, ENSG00000245694, CAPS2, C9orf40, CLUL1, ABCD4, USP18, GRIK4, EMG1, GALT, PALB2, SEPTIN7P2, ENSG00000213160, NRXN2, INTS4, PRR16, ENSG00000253133, ZNF426-DT, ENSG00000231827, NEXN-AS1, SFTA3,
SNRPB, DLL4, HDAC10, FNDC3B, PMEL, USP46, RPL10P15, LENG8-AS1, ENSG00000257897, JUND, CCDC91, AIFM2, MTSS1, AL139230.1, OGFRL1, LOC105375070, AAR2, ENSG00000213946, OLA1, EREG, XRCC6, BNIP3L, CGB7, RASL10A, KIF20B,
CTSB, TCF24, KNTC1, LOC388282, SRGAP3, PUS3, TTLL11, ZNF318, LOC105372424, MAPK12, LINC02953, ENSG00000259577, RNF122, ENSG00000260093, ENSG00000258504, AC034102.3, LMO1, KCNT1, MRPL54, TP53INP2, C1orf167, AC093702.1, AL034349.1, PRXL2A, PLXNA4,
CFAP184, TMPRSS3, LGALS4, ENSG00000115239, CAMP, ENSG00000224358, PAPPA, AC147067.1, MAD2L2, SHLD1, ENSG00000228956, H2AC21, SCG2, ENSG00000272721, IFT140, SKP2, ITPK1, AKAP8L, EPS15L1, PGAP6, RCBTB1, AC008641.1, MRPL51, RORA-AS1, CLIP4,
SMG1, NOL4, BMP2K-DT, POLR1E, HSPA6, ENSG00000279692, ENSG00000254271, AC008115.1, AC093484.4, KCTD1, ROBO2P1, ST6GALNAC2, AC027279.2, DES, AL359878.1, AC111194.1, DERL3, UMPS, ENSG00000166104, WWOX, AC010907.2, CABYR, PMS2P4, GALNT13, MROH7-TTC4,
RN7SL632P, RFX7, NBPF19, ENSG00000268400, LINC01411, FAM220A, TNIK, STOX2, PRR15, ENSG00000225407, POU6F1, ZNF511, URGCP, WDR75, ZFYVE9, MDGA2, SLC25A13, DACT1, RAB28, ENSG00000254333, ENSG00000280167, ACIN1, OSGEPL1-AS1, ANKRD54, RRAGC,
AL109954.2, ABCC13, MAP10, H6PD, RN7SL473P, LINC02015, SNX25, VTI1B, TPTE2-AS1, AC016822.1, PLA2G4D, AC019131.1, PLEKHB1, ENSG00000233730, RNF225, SRP14-DT, XPR1, DAAM1, DDX41, ZEB1, IFIT5, MT1G, ALYREF, MAGI1-AS1, LOC105373418,
ENSG00000267737, AC093523.1, MT-TW, MIR301B, EPHA2, AC004771.4, PSCA, PPM1D, FNDC5, FOXO1, CPB2, PGD, UPF2, PORCN, PPP1R35-AS1, C9orf152, COA3, TMED9, MIR6775, RAD1, WDR77, ENSG00000256262, RO60, C1R, ARID2,
AK9, AP001363.2, MSLN, DNAAF4, PCDHB2, RTN2, RNVU1-3, XPOTP1, H4C4, ZNF776, UQCRC2, PPOX, SMIM26, CCNA2, ACAD10, MZF1, GDF9, CPT1A, PIK3CD-AS1, AC233728.1, ECHS1, LINC02613, NCAPD2, SFN, ENSG00000236894,
C1QTNF1-AS1, ENSG00000224059, SERTAD3, ENSG00000279713, LRP12, SLC5A11, AL159169.3, TUBBP9, CAP1P2, ARNT, ENSG00000226472, LINC00051, XKRX, GGTA1, RHPN1-AS1, ENSG00000282836, LINC01960, HNRNPA1P57, GNB3, ABCC2, ENSG00000224092, TFAP2C, ZNF607, ABCF3, SLC38A2-AS1,
ENSG00000231856, SLC37A4, LOC124907890, TARBP2, FBN1, ENSG00000280160, ENSG00000213228, ARMC1, ENSG00000229539, NPEPPSP1, OR2AP1, PCDH8, ADCY6, CEP295, EPOR, ENSG00000240790, RASL11A, ZFR2, AC015540.1, PDS5A, FBXL17, AKAP17A, POLR3B, DSCAML1, ARHGAP11B-DT,
GNB5, RNF181, SLC47A2, RNU4-54P, NOTCH2, DCPH1, ENSG00000232630, BAIAP3, SPATA31G1, GNAI3, POU2AF3, GPRASP3, TWF1, RNF25, RPS13, BRD1, GDPD5, CDKN3, RPN2, SLC25A38, MIR6507, CCDC85C, MCL1, ACTL6B, ARID3B,
AC124283.3, ENAH, IQCC, LRPPRC, CCSER2, RAB9B, PPP1R35, ENSG00000215483, PRR14L, SMC1A, IRF3, UPK3A, NHERF4, PROCA1, CACNA1A, FAR1, LOC100505774, DECR1, NR2F1-AS1, A1CF, AL034374.1, HDHD5-AS1, CCN1, ENSG00000275468, SNX24,
KCTD3, MAST3, TNK2, CRYM, TREML2, LOC124900516, ENSG00000257865, CACNB1, ENSG00000231711, PTGDR2, NEGR1, CTPS2, CERK, ZNFX1, PRR35, IGFBP3, RPL31P38, ELMOD1, ANKRD23, CEP43, AC016700.3, GCAT, GRHL1, NIPAL4, POLR1C,
DIO3, ENSG00000226942, PTRH1, SPATA2L, RPL23AP8, FNDC1, NUPR1, LINC01315, ARRDC3-AS1, AL136531.1, SLC41A3, CHST5, LOC101929609, HNRNPAB, ZNF718, BLOC1S1, BCOR, PPP1R9A, ENSG00000263917, CIRSR, GFM1, LINC01227, RPL23, MIR7-3, MIR3928,
RUFY4, G3BP2, ARSD, H2BC5, SULT1A2, RAB27B, ENSG00000259467, HCG27, ENSG00000277269, MIOX, AC092807.3, SNORD25, RPS6P12, VSIR, CD81, AC026401.2, HDAC8, MXD3, BRD9P1, SDHC, BMS1P4-AGAP5, TKT, CDC14A, SEPTIN7P13, PRR14,
NUP188, PRSS59P, SPEF1, RNY4P10, AP5S1, LINC01671, ACAA1, AL355001.2, ZBED5, CRIPT, HMGB1, DDAH1, ENSG00000273217, FYRD1, AC084116.2, ENSG00000277718, AL157813.1, KIF4A, ENSG00000196096, GCC2, ENSG00000253887, NEURL1, ACTMAP, AC242988.1, RRP7A,
ENSG00000267416, SYT1, AC010980.1, RBPMS, GTPBP3, SENP1, NCOA4, MCPH1, AC245884.8, ZPR1, GABRA2, PLIN2, ZNF319, ESYT3, BTG3-AS1, PROSER2, B3GALNT2, UBA5, PIWIL4, ZDHHC17, OR13C1P, GNAT1, GPC2, RPL17, FAM221B,
ENSG00000226200, NUCKS1, MLF2, GTF2F1, EXT1, DAZAP2, RPS6KA3, ENSG00000278572, ENSG00000233255, AP4B1, ACVR2B-AS1, LOC105376944, NIP7, ENSG00000266950, KCNK2, ZNF813, B3GNT7, ITK, CD9, ENSG00000228146, ENSG00000240429, CRIPTO, LRRC43, TTC21B, DCP1A,
EIF4G2, LINC02800, SMTNL2, AGBL4-AS1, GPR176, DPH5, STIP1, ENSG00000204422, LARP4, PTHLH, TRD-AS1, LCK, AL359532.1, ENSG00000231547, SF3B3, ZNF706, DARS2, TMBIM1, CRYGN, NAMPT-AS1, AC018926.2, TRAFD1, SSH2, RTCA, LINC00609,
NUP85, LRRD1, PPP1R14D, PAXBP1-AS1, XIRP2, TFAP2A, VNN1, FGGY, KIF22, ENSG00000279005, GRAMD2B, MIR3065, BMP7, CGNL1, PTK2B, CBLL1, FAM222A, LETM1, ZNF674, CAPN12, ENSG00000235021, DDC-AS1, LOC105379109, DTX1, ABCC4,
NUBP1, METTL2B, ZNG1B, RNA5SP40, ENSG00000260519, TRIM67, ENSG00000244513, DERL2, ATP9B, TF, SERPINH1, CMTM7, MAP2K1, PTPRM, EIF4E, ENSG00000272679, ENSG00000233928, BPTF, AL121929.1, EPM2AIP1, ENSG00000259080, AC145207.7, HNF4G, AC010632.1, MTRFR,
GFI1, GPATCH8, MTERF1, ENSG00000233673, SOX6, EPB41L5, ZNF250, VESTAR, DVL1, CDK16, ITGB8-AS1, ARMCX5, LMTK2, AP001107.2, POLR2E, MIPOL1, SPMIP6, DHRS13, INPP5J, CNPY2, TYW3, GATA3-AS1, KYAT1, FAXDC2, FAM131A,
PPP6R1, LOC100507250, ZNF56P, NR2C1, ABCC6P1, ALOX12P2, CCNY, FBXW8, LINC01206, ENSG00000248840, CHIT1, TNNT1, ENSG00000260729, CHODL, KCNK3, THUMPD3, SAXO3, AC079322.1, MAP3K2-DT, DOP1A, ABCC12, EMC3, MRAP2, SRP19, ISG20,
CCDC97, TUBB3, THTPA, RAI2, ZNF837, UBE2V1, LOC100420944, LINC02057, ENSG00000234062, DENND11, P4HA3-AS1, SLC46A1, PPAT, LOC124904154, CARS1, RPAP3, LINC01708, ENSG00000257569, TMPO-AS1, FAM161A, PEX1, THSD1, AL596325.2, ZNF526, RPL7AP47,
ENSG00000232909, ENSG00000271784, ITGA6, ENSG00000225880, RN7SL45P, DUSP8, ENSG00000233937, ENSG00000247844, LINC01987, C2orf72, PLD3, ENSG00000229440, PPP1R21, BDH2, UTP11, PITX1, ATP2B1, MTAP, ENSG00000224535, PHF21A, BRD7, SPG21, TMEM79, FOXRED2, COL14A1,
ZPBP, TCTN2, MVB12A, ENSG00000268643, ZNF775-AS1, HSD17B7, ENSG00000269388, OPTN, HECW2-AS1, NLRP11, FER1L5, BFSP1, VAC14, ZNF543, ATF7, FKRP, TRMO, CCDC125, DLX6, AC005944.1, MC4R, LINC02684, RIMKLB, POFUT4, AC022916.1,
MADD-AS1, TUB, SNORD42B, LOC124904522, LINC01140, MIR4500HG, CHST12, EYA1, RARG, ENSG00000267287, AC010333.3, ENSG00000266673, PIGS, AL512444.1, AMER3, ZBTB26, DOCK6, SKA2, ENSG00000279306, FAM13B, FAM149A, SGK3, GALNT8, MAD1L1, SPAG5,
CAPZA1, TIGD1, USP2, SF3A2, RNA5SP448, ENSG00000272896, S100A11, CFAP298-TCP10L, AP005329.3, LRP1, NRCAM, UBE3B, VDAC1, AL157938.2, ARMC10, ABI2, P3H1, LOC124903931, CTSZ, HSBP1, STK24, C1RL-AS1, LHX4, LINC01011, NFIA,
SPATC1L, HNRNPL, AKAP1-DT, AC118553.1, RAB3IP, MRPL18, SLC25A40, MRPL28, NDUFA6, LINC01767, ENSG00000226445, TNRC6C, SCML4, ENSG00000279908, ENSG00000279244, GSTZ1, ZNF143-AS1, ERLIN2, ENSG00000278055, VPS72, PXMP2, HEY1, SNX15, JSRP1, VPS33B,
GADD45GIP1, DVL3, LCDR, CDC37L1-DT, ZNF155, DNAJB4, ADAMTS10, SH2D4A, AC008280.3, AL513314.1, IL1R1, PARVG, AMFR, PES1, HPD, ATP2A3, RPL22, CLCN6, SAR1B, NNT, RBM26, HSPBAP1P1, VWA3B, VEZF1, ENSG00000254678,
NCKAP5, SETD3, FABP5P3, AC020931.1, KCNK7, ENSG00000206417, PDLIM7, ENSG00000274086, LMAN2L, BAK1, PDX1, UBQLN1-AS1, AL499627.1, DYSF, SLC12A2-DT, PPA2, C2CD3, ZNF563, AKAP7, SPESP1, ADAM33, PCDH15, RN7SL371P, EID2B, CLDN12,
BIN3, NCAPG, ZNF569, APOC3, C1orf216, RBFOX3, AC087289.5, VDAC2, SPATA13, ENSG00000279259, OSBP2, NFE2L2, DDX51, EEA1, MIB2, RNA5SP492, ENSG00000279840, LRRC3, MT-TL2, PTPRT, ENSG00000259053, IDH3A, TXNDC17, ASTE1, SKA3,
RAB6B, TMOD4, PADI6, ZBTB9, CSNK1G1, AC079305.1, ERGIC3, ENSG00000271949, GPC3, AL645939.4, PLXNB1, SAMTOR, MLXIPL, ENSG00000225185, CDKL5, LRRK1, ZNF615, MPPE1, IGFBP6, COQ8B, AC007637.1, ARHGAP26, SERPINE1, PAWRP1, SMIM2-AS1,
ZSCAN30, AP4E1, MIR199B, PPP1R11, RNU6-1167P, TMEM63B, TCTN3, C2, TBK1, ENSG00000253552, EPCIP-AS1, SERTAD2, LHFPL6, LOC284788, AC110716.1, ZZEF1, PGM3, TRPC4AP, MEP1B, WASHC5, PKD1-AS1, CACNG2, ENSG00000260908, RPRD1A, DNAL4,
COX6A1, HUS1, TMCC1-DT, ENSG00000215765, BLTP3B, PIAS3, MGST2, AL645941.1, INAFM1, FSIP1, SLC25A19, UBE2Q2P1, PLPPR1, KRT42P, ENSG00000258101, BX284668.6, MZT1, ARL14EP, ZNF510, LINC00940, CYTH1, SLC24A1, CREG2, LOC124902629, TRIM24,
TEX36-AS1, SCYL2P1, ENSG00000255533, SNHG3, RABGGTB, DELE1, ZNF354A, ENSG00000256276, GRID1, OXSR1, SGK1, SGCA, RNPC3-DT, ENSG00000253257, RAD23A, ATG12, NUP205, AK1, ENSG00000230216, TAF3, TOLLIP, ENSG00000249494, TNFRSF10B, TACR1, DDX11L10,
VWA5A, ENSG00000224418, NT5C3A, AL139099.1, RBM34, ZNG1A, STC1, MARCHF6, RNVU1-15, SLC35F5, USP6NL-AS1, NCDN, ACACA, GALNT14, ENSG00000199927, ATP5F1A, CSGALNACT2-DT, HSDL1, TIMM44, LOC105371083, INTS9, TIPARP, RPL35, AL121672.1, FMO4,
AMDHD2, ALKBH7, FAM66B, CDCA4P1, SLC39A8, UBA6, ENSG00000261595, TLR5, TRBV30, CTIF, PAX6, SLC9D1, KAT6A, AL589990.1, FBLIM1, IGFBP1, ENSG00000256664, INHBE, HTD2, ENSG00000272195, EIF3I, ENDOG, SMBD1P, PAQR5, SAMM50,
SPINT1-AS1, U73169.1, KIF11, NEUROG3, ENSG00000260774, MIR4515, TUBGCP5, SEC62, RIPOR3-AS1, RPUSD4, TINAG, ZNF487, GGACT, PAQR4, CYTH3, FBXL8, SH3PXD2A-AS1, ENSG00000176124, CLN3, GABBR1, ENSG00000214900, C1orf159, DMTF1, DZANK1, ENSG00000259409,
ARHGEF10, B4GAT1, ENSG00000233487, MRPS23, ZNF106, ENSG00000224441, LOC124907725, PRR5, PHC3, DGUOK, ZNF610, HLA-DMA, SH3GLB2, REEP3, HMGN1, ENSG00000175170, PSEN2, CCDC28A-AS1, FANCE, LY6G6D, PPL, PALM2AKAP2, CNPPD1, AC099811.5, SMG1P1,
AC005786.2, MIR4638, NUP133, MTARC2, ENSG00000258128, AC025262.1, ENSG00000271888, CIMIP5, CDCA8, FNDC11, RND3, VAMP2, LOC124904890, PANO1, AC008738.1, EEF1D, AC097639.1, AC010319.5, AC027514.2, S100A4, BIVM, TSPEAR-AS1, CYP27A1, RNU5A-2P, PBLD,
PCOLCE-AS1, ZNF74, CBS, AL390866.1, GPS2, ITGA8, TRGV5P, TMTC3, ARHGEF33, FGF14-IT1, SUPT4H1, MIR629, DBP, KDELR3, PSAP, RRAGD, BCDIN3D-AS1, YEATS2, SDC1, NKAIN1, RBMX2, TERC, ID2, NFKBIE, NXT2,
UNKL, ENSG00000224032, ENSG00000261349, OTUD1, LOC124904917, TPCN1, GNG12-AS1, CENPH, SETD1A, KIF14, MT-CO1, LINC01091, ENSG00000267166, MEF2C-AS2, HRCT1, ENTPD8, ENSG00000198454, ENSG00000267552, MYRIP, TSNAX, CCDC194, ENSG00000266441, MRM1, PRPF31, C21orf58,
HCFC1, SNHG4, RALGPS2, MIR3116-1, SNURF, PDF, MANEA, PDXK, ATP23, ENSG00000251131, MOV10, RNU6-951P, BBS9, EFCAB5, RERG, WFDC3, MRPL53, GGT1, EMX1, CATSPER1, MIR548AJ1, LINC01775, ZNF280B, RBM42, MIR4522,
NPPC, FXN, SIDT1, NPY2R, RPL10AP11, ENSG00000258186, RAMP2, ENSG00000256007, DACT3-AS1, ENSG00000111780, AAMDC, PLIN5, SNORA46, TPBG, IMPACT, ENSG00000234233, FAM20A, LINC00921, ENSG00000249738, TSHR, STK11, ARHGEF2-AS1, CENPM, ENSG00000269181, TNFRSF10C,
HINT2, EIF3B, PPA1, MOSMO, PDIA5, RDH10-AS1, FAM167A, NQO1, DPY19L1, WWC2-AS1, DSG2, MIR6877, AL359915.1, ZNF30, PDXDC2P, TENT5A, CT62, CLEC4OP, MAGT1, NAXD, TSTD2, SPCS3, RFXAP, IFIT1, SCNN1A,
AC087521.3, RNU6-406P, ENSG00000204685, AC121757.1, NOS1AP, ENSG00000279407, C1GALT1P3, FMN1, EXOC2, PABPC5-AS1, FOXN3-AS1, RCN1, TUFT1, COX7B, ENSG00000267426, NDUFAF2, RPS11, LAPTM5, CYP4F8, AC008063.2, MIB1, ZNF703, PLEKHA3, RHBDD2, RTF2,
AP001412.1, ENSG00000227486, PTPN13, SDAD1, EDF1, PBOV1, Vault, RAB25, ENSG00000248231, ZNF354B, LINC03014, ADAMTS18, CDH2, LMX1B, RABIF, MIR3152, EPG5, CADPS2, ENSG00000229970, AC011468.5, AC073314.1, EIF5A, ENSG00000273331, PPP1R26, RNF103,
IRX5, ENSG00000250362, MAPK13, LINC01748, PGLS-DT, ZNF470, ARL5AP3, NAPA, AC005759.1, GAS1RR, AC015813.4, ZNF584, SLC25A10, CLIC2, MROCKI, RBPMS2, EHD4-AS1, PAXIP1-DT, UTP3, ENSG00000232912, NDUFV1-DT, CHGA, ENSG00000237879, MAP3K12, DDB2,
BCL11A, PCBP4, ATL1, PPCS, PANDAR, ABHD17B, ZNF335, ISCA2, HOXC9, SNRPD1, AC138466.1, PPP1R3C, CHST14, C6orf118, TINCR, ENSG00000245910, ADA2, MCM4, ZNF875, SESN3, BIRC7, LOC101928782, PLPP6, ENSG00000261029, ARAP2,
BARHL1, EN2, NEK8, NMT1, FGFR1OP2, WDR53, PPARD, PCNX4, AL451042.1, AC087388.1, ZNF773, SNHG21, FAM186A, ENSG00000170919, ENSG00000266955, HAND2-AS1, FBXO9, ALG1L2, ZRANB3, HIC1, AFG2A, OSBPL11, TOX-DT, CDH5, RNA5SP429,
PPIL6, CORO6, TPRG1LP1, ATP6V0A2, NDFIP1, ARHGEF28, SLC12A8, GRINA, ENSG00000260537, SAR1A, CIB4, TMEM177, PLA2G4E-AS1, DAPP1, TJP3, ALPK3, DMXL1, ENSG00000260213, ENSG00000259003, CITED4, INSIG1, CDK2, AC124283.1, ITSN2, ENSG00000257379,
CRYGS, NPC2, LINC01609, NPM3, GALNT11, ENSG00000277553, ENSG00000245112, PITPNC1, POLR1A, HSPE1, CTSO, ENSG00000225511, ENSG00000260233, ENSG00000254536, SLC25A22, DGAT2-DT, AC087500.2, RBBP4, VANGL2, ENSG00000232874, PDPR, AC107068.1, MARCKS, GADD45B, ENSG00000217041,
PAXBP1, COX15, MIR30C1, C4orf33, GLRX3, SH3GL3, TMCO6, MRPS2, AP1S2, PPM1M, RNF8, LINC01979, ENSG00000246898, PLA2G4F, AC103952.1, CCT7, TBL1XR1, VXN, AC007496.1, AC013546.1, C6orf47, PEX5, SHROOM3, AC002511.1, TNFSF12,
TBC1D2B, OVOS2P, LINC00856, TACC1, RNY4P37, ENSG00000280138, TYMP, ENSG00000233044, AC117394.2, RNU6-1115P, TESC, ENSG00000248121, TMEM147-AS1, FRAS1, SHISA2, RHOBTB2, SCN3B, KIZ, PABPC4, NCF4-AS1, RTRAF, XPO4, PGAM5, LTBR, FMR1-AS1,
ARHGDIG, AC127024.2, LOC124900558, LINC01241, TUT1, ENSG00000249141, DIPK1C, ENSG00000271099, CAPN7, STXBP6, ATP5MK, MIR545, ENSG00000273654, RPL26L1, ZNF383, ENSG00000270607, RNU6-123P, MTFMT, ENSG00000227835, AC121320.1, ENSG00000235945, AC007938.3, ILDR2, TUBGCP2, PLPPR2,
AC092143.2, CEBPZOS, CCDC88C, LOXL1-AS1, SMIM10L1, CDH23, AC090607.5, HSPA8P3, BLOC1S2, TICAM2, SPAG9, PTPN6, SACS, TLR4, TBC1D23, FNDC3A, AC110285.6, IL40, MAP2K4, HMOX2, BDKRB1, RNY4, ENSG00000266988, AC114956.3, GTF2IRD1,
MS4A14, ZSCAN16-AS1, SEC22A, VASH1, SAMD14, ARMC12, THUMPD2, ZNF696, BMF, CASZ1, ENSG00000279859, PIDD1, SDHAP1, ZNF782, ZNF746, RRP12, ENSG00000273712, ENSG00000232354, POLR3C, ENSG00000276087, DNAJB12, VDR, BAX, CLIC5, VIL1,
DNM2, ZKSCAN3, AGPS, ATRN, ENSG00000276386, PANK1, TRAJ9, C1orf21-DT, SRF, HNRNPR, STOML2, FGFBP2, TCEAL3, HAUS5-DT, RBBP6, SNHG26, PPP2CA, FIBCD1, MIF4GD, C1orf105, SPECC1-DT, CRHR1, SPNS1, BBS7-DT, MPP1,
RHOC, CD40, BEX3, ENSG00000257408, AL160313.1, ZNF22, COMMD10, LMNB1-DT, QSOX2, EXO5, EIF3G, TFAP2E-AS1, LBR, AL133396.2, ENSG00000260806, CCDC59, LINC02473, TDRD7, UQCC3, RNF13, ENSG00000242759, ZRSR2, C1orf116, ENSG00000267059, TTTY15,
KLHL21, MPZL1, COL4A2-AS1, GPR146, RAB3C, ENSG00000267385, NRBF2, ENSG00000267144, IL20RA, AP006287.2, ADCY3, AL137802.2, PITX2, YES1, RN7SL738P, RPS10P14, LINC02303, SULT1C2, DVL2, NLN, KEAP1, C11orf52, MAHAC, TMEM71, BICRA,
ENG, FER1L4, DEPDC1, DRC3, AC009961.1, LOC124900198, ENSG00000261202, INTS2, SMCR8, ACP7, ENSG00000162840, CT66, PTPRS, CIPC, CCDC28B, SH2B3, ANKRD9, PCBP1, SNORA24, FHIP1B, UBXN6, KCNJ6, EPHA5-AS1, H3P30, IGKV2-30,
TMEM109-DT, CYB561, CENPBD1P, RHCE, ENSG00000279135, ENSG00000258503, AC120498.9, ENSG00000259066, RMI1, ECHDC1, MIDEAS-AS1, HYLS1, DST, CEP250, SLC1A1, SRD5A3, ART1, MIR596, GGA1, ITGAE, MED28, PRMT2, SMIM7, UNG, TGM2,
EIF2A, LOC100289230, AC013549.3, KRABD3, RPL21P25, AC010201.1, MTND1P15, LINC02761, RPS6KA5, SEMA3G, MIR3190, AC020922.4, RNU6-991P, AP3B2, ETNK1, ELK1P1, KRT19, TMEM187, PPP4R4, TIAL1, ENSG00000116957, NDUFA3, CNOT4, DNAJC16, SHD,
TTC9, RNU7-35P, LOC730668, BRSK2, RBM26-AS1, GDF1, PTPN3, ENSG00000265008, ALG14, WIPI2, OSBPL10-AS1, SUGCT, ENSG00000268870, P2RX7, AP1G1, TMEM260, RWDD4, ENSG00000280453, PRDM10, USP16, SHROOM1, CAP1, ENSG00000264300, ENSG00000237126, ENSG00000230570,
SIL1, ACSM3, TRABD, ENSG00000230530, CCNL2, B4GAT1-DT, AL590133.1, ACYP2, NDUFB2-AS1, HS3ST3B1, HDHD3, RIF1, PRKG2, ENSG00000245468, IRX6, DCAF15, LIPH, AKAP8, RGMB, ELOVL6, ZC2HC1A, LOC105372165, CCDC86P2, ZNF480, ZNF713,
TRBV9, RTEL1-TNFRSF6B, CABIN1, IL12A-AS1, MIR584, TPM2, LINC00466, WDR41, MRTO4, SEC61A2, SEC22C, HSP90B2P, ATP5MF-PTCD1, NOTUM, RNF216, FCHO1, RNF111, SH3PXD2B, BLCAP, PYURF, MBTPS1, IL17RA, CLDN19, DDN, TLK2,
FHL3, NDUFA9, TTC33, ENSG00000141979, ENSG00000231741, RNY3, IFITM3, LAT, AC100835.1, AP003119.3, ENSG00000167774, TEDC2, TNRC6C-AS1, SPDEF, PTPRD-DT, ERMP1, H2AZ1, FOXB1, DPYSL3, SNORA74A, COQ7-DT, MMEL1, LINC02372, LINC00485, NEIL2,
ENSG00000226652, RPS4Y1, OCA2, ZNF592, AC093072.1, GID8, AC073050.1, AC004223.2, AC025048.1, SAC3D1, FBXL15, RNA5SP283, CNGA1, CISD3, ZNF528, MIR1915, ENSG00000227838, MAPK10, ZNF136, ENSG00000281162, PMM1, EFHC1, ID2-AS1, ATF4, EPS8,
TRAPPC8, CXXC4, ENSG00000213014, EPSTI1, CXCL17, ENSG00000255669, MARK1, NUMBL, IFI30, ENSG00000279583, AJ003147.2, TMEM256, ZNF623, NAA40, AL049747.1, COG6, ATP6V0C, TPGS1, ENSG00000249352, ENSG00000255288, ANKRD33, EIF3J-DT, IFRD2, VWA7, ZBED4,
AC017104.1, PSMD3, ENSG00000237436, UBTF, MIR5588, PPP1R36, SMIM15, ARHGEF11, FRMD6-AS1, ANKMY1, ENSG00000239899, EPC1, MDM2, ZNF48, SHISA6, RAD21-AS1, PGRMC2, VIT, SYTL1, KRTCAP3, GOT2, UBE2A, SYCP1, CMC1, FBXL2,
PACSIN2, PHF2, LINC02965, ENSG00000258256, CCDC50, CSRP1-AS1, TRAPPC14, LOC100533706, KRI1, KIF26B-AS1, ENSG00000253633, ZNF738, PODXL2, PLCH2, ENSG00000233871, LOC105373223, ADCY6-DT, PDZD9, LINC02418, NMNAT1, L3MBTL1, SMAD9, PROZ, PDE4DIP, TMEM97,
PTBP1, RBM17, B4GALNT3, DDAH2, BCR, FLCN, ENSG00000271707, GADD45A, DCUN1D2, NBEAL1, CD63-AS1, PBX1, PKM, ENSG00000274874, AL731577.2, SLC39A4, PLEKHG3, ENSG00000248996, C4orf36, CBFB, ENSG00000253603, ADAMTS15, RASGEF1C, CFAP91, TPM3,
WNK4, SLC16A7, PAICS, USP38-DT, ENSG00000224121, EXOC5P1, ENSG00000251309, TXNL4B, CCDC159, NFS1, SLFNL1, DDX27, LGALS3BP, FAM87A, ESF1, EPHB6, ANKRD11-DT, FRMD8, PIR, MAGEA12, PHACTR4, EPCAM, TRIM59, LOC107984643, KIAA0753,
TMT1B, ENSG00000229582, RABGEF1, POM121C, LUC7L2, PTGDS, CARD19, ZNF845, AL449423.1, ENSG00000279218, BTRC, SSC4D, LMF1, LINC01902, ZBTB25, RAB5IF, DHX30, LIN37, PFKFB2, ENSG00000254367, GPR156, FMC1-LUC7L2, DOCK9, SPAG1, PSMF1,
MLPH, LOC100506235, MED12, SELENOF, NME3, LINC01913, ANKRD20A11P, BUB1B, ENSG00000250692, CTRB1, KLHDC1, ENSG00000273345, STK17B, KHNYN, SMC2, SYNGR3, AL109976.1, ENSG00000244541, DSEL-AS1, SV2A, JADE2, ENSG00000223935, LINC00242, TMEM61, PLEKHF2,
P4HTM, ENSG00000270876, ACP2, LOC124902860, ST6GALNAC1, ASPNAT, RASSF8, RAB3IP-DT, FRG1HP, PTGER4, EFNA4, SMARCC1, NRSN2-AS1, PLCB2, TRA2A, EFCAB7, ADPGK, MRPL47, HDHD5, ATP2B2, TRBV10-3, ENSG00000273674, ENSG00000120341, ZFTA, RPL18,
DDX3X, C19orf81, RSPH14, BSX, LINC00654, PYM1, PLEKHG1, CASP4, ENSG00000264914, CAPN2, MIR623, CRK, NRAV, CPED1, IGLV1-47, GYPC, AL031593.1, C4orf46, ZNF81, SPIN1, NPHP3-ACAD11, GNPDA2, RNPC3, CHKB-CPT1B, ODF2L,
BPHL, KPNA2, C22orf46P, STATH, SAMD8, ARRB2, ADAMTS13, POLR3G, TMEM51-AS1, RPP25L, ACSL4, EGFLAM-AS2, SYS1, NFKBIL1, HAS3, ENSG00000279724, NR5A1, MAN1B1, SULT1A1, ENSG00000198106, KIAA0319, ANO2, CNIH3, ZMIZ2, MRPS35,
ATG3, LOC124900217, KCNQ1OT1, ADHFE1, SFXN2, AC093512.1, ENSG00000228782, ACER2, WDFY3, RNU2-19P, KMT2B, GRIK1, LOC124903523, GKAP1, CCSER1, B3GALT2, ENSG00000277460, TPRG1, MAPKAPK5-AS1, PGBD4P4, AC012508.2, RASSF5, CDK5R1, S100A9, ZFP36L1,
AP003068.3, LOC107985532, DENND5B, FHOD1, MARVELD3, NF2, FAM111B, FAM124A, ZNF283, IKZF1, AC025539.1, ENSG00000256349, DUSP23, GPR37, BCYRN1, YTHDF1, AC009403.2, MFN1, AP005432.2, LINC03146, TMIGD1, YBX3, QPCT, ENSG00000259171, DEPDC4,
VMAC, ERN2, SPICE1, VPS4B, DUOX2, IFNGR2, INO80, PPP1CC, MICAL2, PHKG1, VSNL1, PRKCG, ZXDB, ENSG00000249673, RPL32P30, WWC1, LIX1L-AS1, HOXC13, ENSG00000249069, NRM, RPS23, CST5, MTTP, PCSK7, SNORA74D,
ZNF394, QRFPR, RPL39L, BLVRB, USP36, ENSG00000276418, LYPLA1, CAPS, SHTN1, YWHAZ, MRPL40, CAPN3, ENSG00000274934, POLB, TBC1D32, ENSG00000242686, ENSG00000212829, PLAUR, TMEM64, TRAM2-AS1, PARP2, PSORS1C1, CALCOCO2, AP003064.1, VWA8,
MLKL, CRACR2B, AQP3, HSPH1, ENSG00000272081, CCDC28A, CCDC127, ZNF266, ENSG00000266969, AC090229.1, TNIP3, CATSPERQ, CEP350, NSDHL, PLEKHM1P1, DNAAF19, AC104695.4, TMC1, GUCD1, NRN1, LEPR, RN7SL346P, ENSG00000179082, PRH1-PRR4, VSIG10,
ALOX5, ATP6V0D1-DT, GTF2IP12, DRG1, CEP192, ABHD12, VIM-AS1, TSSK6, MCCC1, NTAN1, ATXN7L1, SPTY2D1, NUP107, AC006213.2, ATP8B2, HYDIN, CFAP206, LTB4R2, EPS15, ROBO1, ZNF398, MRPL1, ARRDC3, ALOX12B, MIR3912,
TTPA, TTLL4, TRIM8, TMEM161B, PEAK3, RPP38, TBC1D13, AC018761.2, EXD2, MAX-AS1, ENSG00000278324, AC012676.3, CXCL8, IDI1, SNAPC2, AC026202.2, LOC100420801, ENSG00000280194, SCRIB, GNAZ, SH3BGRL2, ENSG00000280530, LOC101929657, EVL, SCN7A

Factor: TFAP4 (transcription factor AP-4)
